# histone H3R26 methyltransferase activity (GO:0140903)

Organism: Mus musculus
Source: miEAA, GO Annotations indirect mature

microRNAs (1):
- mmu-miR-9-5p
